# Tuberculosis pulmonary

Organism: Homo sapiens
Source: miEAA, MNDR precursor

microRNAs (50):
- hsa-mir-302a
- hsa-mir-627
- hsa-mir-329-1
- hsa-mir-424
- hsa-mir-641
- hsa-mir-640
- hsa-mir-550a-2
- hsa-mir-1247
- hsa-mir-662
- hsa-mir-600
- hsa-mir-3179-1
- hsa-mir-611
- hsa-mir-1287
- hsa-mir-130b
- hsa-mir-342
- hsa-mir-619
- hsa-mir-29a
- hsa-mir-223
- hsa-mir-654
- hsa-mir-3179-2
- hsa-mir-155
- hsa-mir-147b
- hsa-mir-147a
- hsa-mir-486-1
- hsa-mir-21
- hsa-mir-550a-1
- hsa-mir-181b-2
- hsa-mir-548b
- hsa-mir-19b-2
- hsa-mir-520d
- hsa-mir-329-2
- hsa-mir-499a
- hsa-mir-1180
- hsa-mir-146a
- hsa-mir-181b-1
- hsa-mir-1236
- hsa-mir-635
- hsa-mir-935
- hsa-mir-3179-3
- hsa-mir-589
- hsa-mir-421
- hsa-mir-545
- hsa-mir-511
- hsa-mir-550b-2
- hsa-mir-582
- hsa-mir-550b-1
- hsa-mir-451a
- hsa-mir-769
- hsa-mir-144
- hsa-mir-550a-3
